# constitutive protein ectodomain proteolysis

Organism: Canis lupus familiaris
Source: Gene Ontology annotations
Aspect: biological process
Evidence codes: IEA electronic annotation

The proteolytic cleavage of transmembrane proteins and release of their ectodomain that occurs constantly, regardless of environmental conditions or demands.

Genes annotated directly (1):
- ADAM10 (ADAM metallopeptidase domain 10): involved in, IEA

Identifier: GO:0051089
Parent terms: is a membrane protein ectodomain proteolysis
